Organism: Mus musculus
Source: miEAA, miRPathDB GO Molecular function mature

microRNAs (13):
mmu-miR-302a-3p, mmu-miR-3097-5p, mmu-miR-295-3p, mmu-miR-105, mmu-miR-412-3p, mmu-miR-3470b, mmu-miR-471-3p, mmu-miR-294-3p, mmu-miR-302b-3p, mmu-miR-1b-3p, mmu-miR-1983, mmu-miR-291a-3p, mmu-miR-302d-3p

microRNA set: neurotransmitter:sodium symporter activity
